# PMC7650612 F2

Organism: Homo sapiens
Source: Enrichr library PFOCR Pathways 2023
Set type: genes read from a pathway figure of a published paper
Resource: https://pfocr.wikipathways.org/

Genes (10):
- EGF (epidermal growth factor)
- ELK1 (ETS transcription factor ELK1)
- ERBB2 (erb-b2 receptor tyrosine kinase 2)
- ERBB3 (erb-b2 receptor tyrosine kinase 3)
- ERBB4 (erb-b2 receptor tyrosine kinase 4)
- FOS (Fos proto-oncogene, AP-1 transcription factor subunit)
- GAB1 (GRB2 associated binding protein 1)
- GRB2 (growth factor receptor bound protein 2)
- HRG (histidine rich glycoprotein)
- PLP2 (proteolipid protein 2)

Study: PMC7650612
